Organism: Homo sapiens
Source: Rat Genome Database disease ontology annotations
Evidence codes: EXP inferred from experiment; IAGP association of genotype and phenotype; ISS sequence or structural similarity

Genes annotated directly (43):
- ADSS1 (adenylosuccinate synthase 1): IAGP from ClinVar PMID:25741868
- ANO5 (anoctamin 5): IAGP from ClinVar PMID:22499103; IAGP from ClinVar PMID:25741868
- AP4M1 (adaptor related protein complex 4 subunit mu 1): IAGP from ClinVar PMID:17576681
- BICD2 (BICD cargo adaptor 2): IAGP from ClinVar PMID:23664116
- CFTR (CF transmembrane conductance regulator): IAGP from ClinVar PMID:11186891
- COL7A1 (collagen type VII alpha 1 chain): IAGP from ClinVar PMID:12787275; IAGP from ClinVar PMID:16971478
- DES (desmin): IAGP from ClinVar PMID:25741868
- DNAJB4 (DnaJ heat shock protein family (Hsp40) member B4): ISS from MouseDO
- DYNC1H1 (dynein cytoplasmic 1 heavy chain 1): IAGP from ClinVar
- DYSF (dysferlin): ISS from MouseDO
- GAN (gigaxonin): IAGP from ClinVar PMID:15897506
- GJB1 (gap junction protein beta 1): IAGP from ClinVar PMID:12325071
- GNE (glucosamine (UDP-N-acetyl)-2-epimerase/N-acetylmannosamine kinase): IAGP from ClinVar PMID:11528398; IAGP from ClinVar PMID:14972325; IAGP from ClinVar PMID:25741868
- HARS1 (histidyl-tRNA synthetase 1): IAGP from ClinVar PMID:25741868
- KIF1A (kinesin family member 1A): IAGP from ClinVar PMID:25741868
- KIF1B (kinesin family member 1B): IAGP from ClinVar PMID:25741868
- LAMA2 (laminin subunit alpha 2): IAGP from ClinVar PMID:28492532
- LDB3 (LIM domain binding 3): IAGP PMID:17337483
- LOC126806420: IAGP from ClinVar PMID:28492532
- LOC126806422: IAGP from ClinVar PMID:24033266
- LOC126806425: IAGP from ClinVar PMID:25741868; IAGP from ClinVar PMID:28492532
- LOC126806427: IAGP from ClinVar PMID:28492532
- LOC126806431: IAGP from ClinVar PMID:23861362; IAGP from ClinVar PMID:25741868
- LOC126861897: IAGP from ClinVar PMID:19659763; IAGP from ClinVar PMID:20800588; IAGP from ClinVar PMID:22958901
- LOC126861898: IAGP from ClinVar PMID:10521296; IAGP from ClinVar PMID:10862102; IAGP from ClinVar PMID:18403758; 1 more
- MFN2 (mitofusin 2): IAGP from ClinVar PMID:10508514; IAGP from ClinVar PMID:15549395
- MHRT (myosin heavy chain associated RNA transcript): IAGP from ClinVar PMID:15322983; IAGP from ClinVar PMID:19659763; IAGP from ClinVar PMID:20800588; 3 more
- MME (membrane metalloendopeptidase): IAGP from ClinVar PMID:25741868
- MUSK (muscle associated receptor tyrosine kinase): IAGP from ClinVar
- MYH7 (myosin heavy chain 7): EXP from CTD; IAGP from ClinVar; IAGP from ClinVar PMID:10024460; 40 more
- NUDT2 (nudix hydrolase 2): IAGP from ClinVar PMID:25741868
- PMP22 (peripheral myelin protein 22): IAGP from ClinVar PMID:25741868
- PNKP (polynucleotide kinase 3'-phosphatase): IAGP from ClinVar PMID:25741868
- SH3BP4 (SH3 domain binding protein 4): IAGP from ClinVar PMID:25741868
- SH3TC2 (SH3 domain and tetratricopeptide repeats 2): IAGP from ClinVar PMID:18414213
- SMN1 (survival of motor neuron 1, telomeric): IAGP from ClinVar PMID:25741868
- SYNE1 (spectrin repeat containing nuclear envelope protein 1): IAGP from ClinVar PMID:25741868
- TGFB1 (transforming growth factor beta 1): IAGP from ClinVar PMID:10973241
- TNXB (tenascin XB): IAGP from ClinVar PMID:25741868
- TRPV4 (transient receptor potential cation channel subfamily V member 4): IAGP from ClinVar PMID:28492532
- TTN (titin): EXP from CTD PMID:12145747; IAGP from ClinVar; IAGP from ClinVar PMID:17344846; 10 more
- TTN-AS1 (TTN antisense RNA 1): IAGP from ClinVar; IAGP from ClinVar PMID:10462489; IAGP from ClinVar PMID:17344846; 9 more
- YPEL3 (yippee like 3): IAGP from ClinVar PMID:25741868

Further genes annotated to more specific terms (29):
ACTN2 ADCY5 ASAH1 CAV3 DSC2 FLNC FLNC-AS1 FRMD1 HNRNPA1 LAMA4 LOC126806421 LOC126806423 LOC126806424 LOC126806426 LOC126806428 LOC126806429 LOC126806430 LOC126806432 LOC126806433 LOC129935183 LOC129935184 LOC129935185 MATR3 MYH6 PIP5K1C
SMPX SQSTM1 TIA1 TNNI3

Disease: distal myopathy
A muscular dystrophy that is characterized by predominant weakness and atrophy beginning in the feet and/or hands.
Identifier: DOID:11720
Synonyms: distal muscle weakness; distal muscular dystrophies; distal muscular dystrophy; distal myopathy, early-onset, autosomal dominant; distal myopathy, late hereditary; distal myopathy, Markesbery Griggs type
Parent terms: is a muscular dystrophy
Child terms with annotated genes: amyotrophic lateral sclerosis type 21 (1); distal myopathy 1 (4); Miyoshi muscular dystrophy (5); GNE myopathy (3); distal myopathy with rimmed vacuoles (2); tibial muscular dystrophy (14); distal myopathy with anterior tibial onset (1); myofibrillar myopathy 9 (14); distal myopathy 3 (1); distal myopathy 4 (4); distal myopathy Tateyama type (1); spinal muscular atrophy with progressive myoclonic epilepsy (1); Distal Myopathy 7 (1); Distal Myopathy 6 (1); Distal Myopathy 5 (1); Welander Distal Myopathy, Swedish Type (1)
